Set: micropexophagy-specific membrane apparatus
Species: Homo sapiens
Database: Harmonizome dataset COMPARTMENTS Text-mining Protein Localization Evidence Scores
Description: A membrane-bounded flattened sac that is formed during micropexophagy between the membrane tips of an engulfing vacuole, completing the engulfment and sequestration of peroxisomes from the cytosol, and forming a micropexophagic body within the lumen of the vacuole. (Gene Ontology, GO_0032046)
Set type: cellular component
Association: protein-cellular component associations from automated text-mining of biomedical literature
Measurement: association by text-mining

Genes (14):
- CCDC85B (coiled-coil domain containing 85B)
- ZC3HC1 (zinc finger C3HC-type containing 1)
- PDHB (pyruvate dehydrogenase E1 subunit beta)
- TUBB2A (tubulin beta 2A class IIa)
- AMT (aminomethyltransferase)
- TUBB (tubulin beta class I)
- TP53INP1 (tumor protein p53 inducible nuclear protein 1)
- SRGN (serglycin)
- CXCL9 (C-X-C motif chemokine ligand 9)
- ATG7 (autophagy related 7)
- CCL3 (C-C motif chemokine ligand 3)
- CXCL10 (C-X-C motif chemokine ligand 10)
- PLEK (pleckstrin)
- TUBA1A (tubulin alpha 1a)
